Organism: Homo sapiens
Source: Enrichr library Rummagene signatures
Set type: gene sets mined from supplementary tables of open-access papers
Resource: https://rummagene.com/

Labelled up (11):
- PGK1 (phosphoglycerate kinase 1)
- PKM (pyruvate kinase M1/2)
- GAPDH (glyceraldehyde-3-phosphate dehydrogenase)
- PGAM4 (phosphoglycerate mutase family member 4)
- PFKL (phosphofructokinase, liver type)
- TPI1 (triosephosphate isomerase 1)
- ENO2 (enolase 2)
- ALDOA (aldolase, fructose-bisphosphate A)
- PFKP (phosphofructokinase, platelet)
- PPP2R1A (protein phosphatase 2 scaffold subunit Aalpha)
- PGAM1 (phosphoglycerate mutase 1)

Gene set: PMC5955399-oncotarget-09-23274-s007.xlsx-up In 1vALL-Glycolysis Pathway P 6 6E-8
Study: PMC5955399
